Organism: Homo sapiens
Source: Probes & Drugs

Targets (6):
- NPC1 (NPC intracellular cholesterol transporter 1): biochemical pActivity 6.3
- KMT2A (lysine methyltransferase 2A): biochemical pActivity 4.85
- TDP1 (tyrosyl-DNA phosphodiesterase 1): biochemical pActivity 4.4
- RORC (RAR related orphan receptor C): biochemical pActivity 4.75
- RAB9A (RAB9A, member RAS oncogene family): biochemical pActivity 6.5
- MEN1 (menin 1): biochemical pActivity 4.85

Compound: PD233269
